Disease: Subretinal Fibrosis
Species: Mus musculus
Database: Rat Genome Database disease ontology annotations
Description: Fibrosis of the subretinal space resulting from hemorrhage of abnormal blood vessels, which are created by macular degeneration-associated choroidal neovascularization.
Identifier: DOID:9008523
Parent terms: is a Kuhnt-Junius degeneration; is a Fibrosis
Evidence codes: IEP expression pattern; IMP mutant phenotype

Genes annotated directly (2):
- Il6 (interleukin 6): IEP PMID:24790857
- Il6ra (interleukin 6 receptor, alpha): treatment, IMP PMID:24790857
